Organism: Homo sapiens
Source: miEAA, NPInter precursor

microRNAs (2):
hsa-mir-1301 hsa-mir-148b

microRNA set: GLI3
